# lateral geniculate nucleus development

Organism: Rattus norvegicus
Source: Gene Ontology annotations
Aspect: biological process
Evidence codes: ISO sequence orthology

The progression of the lateral geniculate nucleus over time from its initial formation until its mature state. The lateral geniculate nucleus is the primary processor of visual information received from the retina.

Genes annotated directly (1):
- Chrnb2 (cholinergic receptor nicotinic beta 2 subunit): acts upstream of or within, ISO

Identifier: GO:0021771
Synonyms: LGN development
Parent terms: is a neural nucleus development; part of thalamus development
